Organism: Homo sapiens
Source: ChEA3, ARCHS4 co-expression library
Content: the 300 genes whose expression follows the factor's most closely across public RNA-seq samples

Co-expressed genes (300):
RCC2, IGF2BP1, SMARCC1, CDC25A, TRIM71, CBX2, HNRNPA1, TICRR, ILF3, KDM1A, LIN28A, IGF2BP3, JARID2, SEPHS1, PAICS, CNOT1, CHAF1A, CECR2, SFPQ, IPO5, HNRNPU, QSER1, HCFC1, NUP153, CHD4,
LMNB1, PHC1, TEAD2, NUP205, SINHCAF, SERBP1, LARP1, PARP1, SALL2, VRTN, MDN1, MSH6, G3BP1, BUB1B, DNMT3B, RBM12, XPO1, NONO, TUBB, TRIM28, PRKDC, HASPIN, SSRP1, KPNB1, NSD1,
TCF20, SRSF1, DHX9, TMPO, PODXL, SLC16A1, PRPF8, CKAP5, ANAPC1, RRP1B, GEMIN5, HNRNPL, ARID3B, CSE1L, HNRNPAB, LMNB2, XRCC5, NASP, GTF3C4, TCF3, INCENP, RCOR2, SUPT16H, LIN28B, EIF4B,
FZD7, MCM3, PLAGL2, MSH2, HIC2, CAD, ANP32A, NUFIP2, CDCA5, USP9X, NSD2, MEX3C, HNRNPA3, CAPRIN1, RBPMS2, NOLC1, NCAPD2, DTL, HNRNPC, USP44, ACVR2B, WDHD1, ARHGAP11A, PDCD11, SMARCD1,
IPO7, GATAD2A, JPT2, DLGAP5, HUWE1, GCN1, BUB1, CCNA2, SEMA6A, HNRNPD, SLC7A3, MTOR, HEATR1, GPC4, DNMT1, LIG3, CARM1, NUDT21, DHX15, URB2, KIFC1, CBX1, FUBP1, L1TD1, TRRAP,
PRRC2A, PPRC1, MCM4, EIF3A, HSPD1, SF3B3, MDC1, C13orf42, PSIP1, EEF2, NCAPH, XPO5, HNRNPA2B1, EEF1A1, HNRNPK, KDM3B, UHRF1, KHDRBS1, ZSCAN10, HSP90AB1, HNRNPA0, MYBL2, NPM1, CLDN6, NLN,
PROSER1, NCAPG2, TACC3, RPL4, HNRNPUL1, RBM15B, ACIN1, BCOR, SP1, TENT5B, CCNJ, CHEK1, ELOCP4, NMTRS-TGA3-1, IGHD1-1, IGHD1-14, IGHD1-20, IGHD1-26, IGHD1-7, IGHD1OR15-1A, IGHD1OR15-1B, IGHD2-21, IGHD4-11, IGHD4-17, IGHD4-23,
IGHD4-4, IGHD4OR15-4A, IGHD4OR15-4B, IGHD5-12, IGHD5-18, IGHD5-24, IGHD5-5, IGHD5OR15-5A, IGHD5OR15-5B, IGHD6-13, IGHD6-19, IGHD6-25, IGHD6-6, IGHD7-27, IGHVIII-22-2, TRBD1, TRDD1, TRDD2, TRDD3, TRIM60P10Y, KRTAP5-14P, NDC1, LRRN1, IGHD3OR15-3A, IGHD3OR15-3B,
TSPY21P, FANCI, FUS, ELOCP13, DDX21, YWHAEP2, TET3, SAE1, SNRNP200, MTND3P3, LRPPRC, BEND4, TOPBP1, STK35, TSPY16P, ELOCP9, SYNCRIP, SF3A1, NACC1, BOD1, MYH10, POM121, DDX11, G3BP2, TNPO3,
IGHD2OR15-2A, IGHD2OR15-2B, ARHGAP19, SKP2, UBFD1, PHC1P1, CDCA2, YBX1, CDY8P, ARID1A, TPX2, SMC1A, NEMP1, SPAG5, RPL7A, MCM6, NR6A1, GTF3C1, PCNA, KIF2C, DUSP16, TIMELESS, UNG, ADGRL2, HMGB3,
SALL4, HMGA1, PBX2, KDM5B, RCC1, POLE, LRRK1, KIF4A, KIF11, ACLY, EP300, RACGAP1, WDR5, DHFR, ORC1, BEND3, MTND3P20, ZNF281, TNPO1, PFAS, TRA2B, CDK12, USP7, LARS1, CELF1,
GINS1, ZCCHC3, CENPO, DAZAP1, MED14, CYP2S1, CRIPTO, POLA1, PRRC2B, SF1, RPSA, EXO1, CPSF7, SMG7, HAUS6, NT5DC2, DDX42, UNC119B, NLGN4X, HHLA1, ELOCP10, ELOCP34, UBTF, SETD5, BAZ1B

Transcription factor: ZBTB39 (zinc finger and BTB domain containing 39)
